Set: PPP1R9A
Species: Homo sapiens
Database: Enrichr library BioPlex 2017
Set type: proteins that physically interact with the named protein or belong to its complex
Resource: http://bioplex.hms.harvard.edu/

Genes (16):
ATF6B IQCN MYO6 CASQ2 BCL2L12 CAPZA2 RASSF2 PPP1CC SCGB2A2 MYL6 RCN1 PPP1CA CGN NFKBIA KCTD17 NEXN
